iModulon: UC-K12-9 iModulon
Species: Escherichia coli K-12 MG1655
Database: iModulonDB, dataset modulome
Function: Unknown
Category: Unknown
Method: independent component analysis of an RNA expression compendium
Expression variance explained: 0.13%

Member genes:
- ymdA (b1044): uncharacterized protein YmdA
- ynaJ (b1332): DUF2534 domain-containing protein YnaJ [Function unknown]
- uspE (b1333): universal stress protein with a role cellular motility [Signal transduction mechanisms]
- abgR (b1339): putative LysR-type DNA-binding transcriptional regulator AbgR [Transcription]
- smrA (b1340): DNA endonuclease SmrA [Replication, recombination and repair]
- dgcM (b1341): diguanylate cyclase DgcM [Signal transduction mechanisms]
- zntB (b1342): Zn(2(+)):H(+) symporter [Inorganic ion transport and metabolism]
- dbpA (b1343): ATP-dependent RNA helicase DbpA [Nucleotide transport and metabolism]
- ttcA (b1344): tRNA cytosine(32) 2-sulfurtransferase TtcA [Translation, ribosomal structure and biogenesis]
- racR (b1356): Rac prophage; DNA-binding transcriptional repressor RacR [Transcription]
- ydaW (b1361): Rac prophage; putative uncharacterized protein YdaW [Transcription]
- trkG (b1363): Rac prophage; K(+) transporter TrkG [Inorganic ion transport and metabolism]
- ynaK (b1365): ParB-like nuclease domain-containing protein YnaK
- fliC (b1923): flagellar filament structural protein [Cell motility]
- ynaL (b4743): protein YnaL
- ynaM (b4744): Rac prophage; protein YnaM
